Organism: Rattus norvegicus
Source: PTMsigDB
Category: kinase substrate sites curated by PhosphoSitePlus

Substrates and sites (8):
- Dlg4 (discs large MAGUK scaffold protein 4): S295
- Irs1 (insulin receptor substrate 1): S307
- Irs2 (insulin receptor substrate 2): T348
- Jun (Jun proto-oncogene, AP-1 transcription factor subunit): S73
- Map2 (microtubule-associated protein 2): T1622; T1619; T1625
- NP_001258431: S444
- Nr3c1 (nuclear receptor subfamily 3, group C, member 1): S246
- Stmn1 (stathmin 1): S38; S25

Kinase: JNK1/Mapk8
